Phenotype: resistance to chemicals: increased (clotrimazole)
Species: Candida albicans SC5314
Database: Candida Genome Database phenotype annotations
Parent terms: is a resistance to chemicals: increased

Genes whose perturbation gives this phenotype (2):
- ROA1 (Roa1p): null, homozygous diploid, classical genetics PMID:26975389
- GUP1 (O-acyltransferase): null, homozygous diploid, classical genetics PMID:20843317
